Xia-Gibbs syndrome
Rattus norvegicus, Rat Genome Database disease ontology annotations

An autosomal dominant intellectual developmental disorder that has material basis in an autosomal dominant mutation of the AHDC1 gene on chromosome 1p36.1-p35.3.

Identifier: DOID:0070055
Synonyms: AHDC1-RELATED CONDITION; AHDC1-RELATED DISORDERS; AHDC1-related intellectual disability-obstructive sleep apnea-mild dysmorphism syndrome; autosomal dominant mental retardation 25; MRD25; XIGIS
Parent terms: is a autosomal dominant intellectual developmental disorder; is a syndrome
Evidence codes: ISO sequence orthology; ISS sequence or structural similarity

Genes annotated directly (1):
- Ahdc1 (AT hook, DNA binding motif, containing 1): ISO from OMIM; ISO from ClinVar PMID:24791903; ISS from MouseDO
